Organism: Mus musculus
Source: Enrichr library MGI Mammalian Phenotype Level 4 2024
Set type: genes associated with a phenotype
Resource: http://www.informatics.jax.org/

Genes (30):
Ankfn1, App, Bmal1, Cadps2, Clock, Crem, Crx, Dtnbp1, FBXL21P, Fbxl3, Fmr1, Gtf2ird1, Idua, Lgals3, Maged1, Magel2, Naglu, Nalcn, Nmu, Nox3, Nr2f6, Oxt, Per2, Rai1, Slc18a2,
Tlr2, Tnc, Usf1, Vipr2, Zfhx3

Gene list: Abnormal Circadian Behavior MP:0020467
